platelet morphogenesis (GO:0036344)
Mus musculus, miEAA, GO Annotations indirect mature

microRNAs (2):
mmu-miR-19b-3p mmu-miR-5101
